# ARFIP1

Organism: Homo sapiens
Source: miEAA, miRTarBase mature

microRNAs (4):
hsa-miR-23b-3p, hsa-miR-877-3p, hsa-miR-155-5p, hsa-miR-124-3p
